Organism: Rattus norvegicus
Source: Gene Ontology annotations
Aspect: molecular function
Evidence codes: IEA electronic annotation

Genes annotated directly: enables, IEA (4):
Mgam, Ganab, Mgam2, Ganc

GO term: glucan 1,4-alpha-glucosidase activity
Catalysis of the hydrolysis of terminal (1->4)-linked alpha-D-glucose residues successively from non-reducing ends of the chains with release of beta-D-glucose.
Identifier: GO:0004339
Synonyms: glucoamylase activity
Parent terms: is a alpha-glucosidase activity
